glycine oxidase activity
Schizosaccharomyces pombe, Gene Ontology annotations

Catalysis of the reactions: (1) glycine + H2O + O2 = glyoxylate + NH4+ + H2O2; (2) D-alanine + H2O + O2 = pyruvate + NH4+ + H2O2; (3) sarcosine + H2O + O2 = glyoxylate + methylamine + H2O2; (4) N-ethylglycine + H2O + O2 = glyoxylate + ethylamine + H2O2.

Identifier: GO:0043799
Synonyms: glycine:oxygen oxidoreductase (deaminating)
Parent terms: is a D-amino-acid oxidase activity
Aspect: molecular function
Evidence codes: EXP inferred from experiment; IEA electronic annotation

Genes annotated directly (1):
- dao1 (D-amino acid oxidase): enables, EXP PMID:22986818; EXP PMID:23085840; IEA
